Organism: Xenopus laevis
Source: Gene Ontology annotations
Aspect: biological process
Evidence codes: ISS sequence or structural similarity

Genes annotated directly (1):
- c3.L (complement C3 L homeolog): acts upstream of or within, ISS

GO term: complement activation, classical pathway
Any process involved in the activation of any of the steps of the classical pathway of the complement cascade which allows for the direct killing of microbes, the disposal of immune complexes, and the regulation of other immune processes.
Identifier: GO:0006958
Synonyms: complement cascade, classical pathway
Parent terms: is a complement activation; part of humoral immune response mediated by circulating immunoglobulin
